# protein sequestering activity

Organism: Candidozyma auris
Source: Gene Ontology annotations
Aspect: molecular function
Evidence codes: IEA electronic annotation

Binding to a protein to prevent it from interacting with other partners or to inhibit its localization to the area of the cell or complex where it is active.

Genes annotated directly (2):
- B9J08_002322: enables, IEA
- B9J08_003216: enables, IEA

Identifier: GO:0140311
Parent terms: is a molecular sequestering activity
